# ZBTB20 (zinc finger and BTB domain containing 20)

Organism: Homo sapiens
Source: ChEA3 tissue library, adipose
Content: genes co-expressed with the factor in samples of this tissue

Co-expressed genes (300):
ZNF652, INTS6, ZNF333, ZNF527, SPATA17, ZNF546, ZNF70, STK31, ZNF66, SYCP3, TRIM72, GPATCH2, PGBD4, ZNF268, PCDHB1, GDPGP1, CDKL1, MARVELD3, KAT7, MYO15A, MS4A10, DCLRE1C, RAD51C, ALG14, PPIAL4G,
RSRC1, ZNF284, RP11-38O23.4, CCR4, RP4-569D19.5, KCNJ3, CTD-2062F14.2, PARD6B, AC000367.1, CELF5, BTBD9, RP11-43P5.1, SPATA4, KCNMB1, AC091493.1, LRRC37A, SLX4IP, CD47, CACNA1A, SHOX, BCDIN3D, RPGRIP1, PAK3, GPR35, GBP1P1,
LANCL3, ZNF100, ELAVL3, RBM41, ERCC4, CYCSP35, PPM1N, UBTFL9, ZNF578, SLC60A2P1, SLC30A7, PPIL6, FGF18, NHLRC2, GJD2, GPR85, CFAP157, RPS2P45, LLNLF-187D8.1, CNKSR2, ZNF280B, RNASEH2B, VRK3, RP11-628J14.1, SDC3,
MIA2, ZNF836, MMACHC, FGF8, B3GAT2, RPS3AP46, PCNX2, RIPPLY3, STRIP2, C16orf54, SLITRK5, SLC15A1, HMGN1P14, SUZ12P1, RP11-473P24.2, SYT12, KIAA1210, PCSK6, PCDHB9, RP11-93O17.2, EFR3B, CDC42SE1, PLEKHA3, PIAS2, CELF4,
GRM3, RAD52, SLC25A48, ZSWIM1, AFMID, DPP6, DNMT3A, HNF1B, RP11-334E6.2, MARVELD2, FAM234B, HACE1, SHISA2, CNNM2, CD3G, TIAL1, ZNF506, CPNE5, MIR1915HG, SAMD12, EMX2, WNT3, PRRT2, TOX4, SLC26A4,
CDH7, SCYL3, RP11-350G24.2, FAM76A, GRIN2A, RAD54L2, MYO3B, TIMM50, ADRB1, RP11-480O10.2, ZNF414, TRIM38, SLC41A2, SFI1, RIC3, HINFP, KCNMB4, TTC39C, MYOG, MAFF, ZNG1E, PRKN, DCUN1D3, FAM110D, TNFRSF13C,
ZNF688, CNR2, ACVR2B, MPZL3, SCUBE1, SENP2, RP11-354K4.1, LRRC4C, HDAC9, MYO9A, METTL2A, ANK3, ASB15, HEPACAM, ANKS1B, PIGX, COA6, MOGAT3, EFCAB11, ADNP, GPR157, SERAC1, LRRC69, SHROOM1, CCNI2,
KXD1, VDAC1P8, MIMS1, SULT1A1, CPEB1, RP5-994D16.11, NUDT6, RP11-217O12.1, TBC1D7, ZNF570, CTD-2369P2.10, U2AF1L4, DPF3, HAUS5, CEP41, SYT14, WDR31, PDZD7, PCDH17, PDGFA, MTHFD2P1, CTSLP2, NPFFR1, WDR36, GINS4,
ADH6, ICA1L, KBTBD7, DNASE1, PITX1, NMD3, AC073055.2, SKIDA1, PXMP4, MIR9-1HG, GABBR2, PTGIR, MEMO1, STAG2, CHST5, NTNG1, SRCIN1, TBR1, RND2, ARHGAP44, FOXP2, NCALD, MS4A2, TRIM59, FAM110B,
RUNX3, AMER3, ZNF286B, SRSF6, CYP1A2, RP11-113I24.1, PIGR, EFNA5, RP11-229P13.2, OSBPL6, MIXL1, BROX, HSPA1B, IFT88, NPAS3, RBM23, ARID3A, RGS9, BTBD7P1, ETFBKMT, KAT8, ZBTB8B, KCNJ15, SLC3A1, MMS22L,
PHIP, PATJ, PDE11A, TMEM144, DR1, TNRC6B, FBXO21, SAG, RAB12, KLLN, ACVR2A, TNFSF13B, OCLN, ACSF3, SLC25A45, TRIM41, ONECUT2, ZC3H4, ZDHHC2, ASAP1, NAALADL2, EYA1, KIN, FANCD2, TTLL5,
ATP1B2, MRPS23, CD226, EGLN3, PRRG3, STXBP4, CDIN1, CEBPZOS, ARL4A, NCAM1, PLCE1, MON1B, FMR1, IL5RA, GCM1, RP11-617J18.1, RP11-484L7.1, CNDP1, BMPR1B, KCTD9P1, RPS6KA6, APOBEC3D, OTUD7B, PPARA, GPLD1
